Organism: Xenopus laevis
Source: Gene Ontology annotations
Aspect: biological process
Evidence codes: IEA electronic annotation

Genes annotated directly (3):
- gk.S: acts upstream of or within, IEA
- gk5.L: acts upstream of or within, IEA
- gk.L: acts upstream of or within, IEA

GO term: glycerol catabolic process
The chemical reactions and pathways resulting in the breakdown of glycerol, 1,2,3-propanetriol, a sweet, hygroscopic, viscous liquid, widely distributed in nature as a constituent of many lipids.
Identifier: GO:0019563
Synonyms: glycerol breakdown; glycerol catabolism; glycerol degradation
Parent terms: is a glycerol metabolic process; is a alditol catabolic process
